serine-tRNA ligase activity
Danio rerio, Gene Ontology annotations

Catalysis of the reaction: ATP + L-serine + tRNA(Ser) = AMP + diphosphate + L-seryl-tRNA(Ser). Also catalyzes the formation of L-seryl-tRNA(Sec) from tRNA(Sec), the special tRNA for selenocysteine.

Identifier: GO:0004828
Synonyms: seryl-tRNA synthetase activity
Parent terms: is a aminoacyl-tRNA ligase activity
Aspect: molecular function
Evidence codes: IBA biological aspect of ancestor; IDA direct assay; IEA electronic annotation; ISS sequence or structural similarity

Genes annotated directly (2):
- sars1 (seryl-tRNA synthetase 1): enables, IDA PMID:19423848; IEA; ISS; IBA
- sars2 (seryl-tRNA synthetase 2, mitochondrial): enables, IEA
